# LINC02055

Organism: Homo sapiens
Source: Enrichr library lncHUB lncRNA Co-Expression
Set type: genes whose expression correlates most with the named gene across public RNA-seq samples
Resource: https://amp.pharm.mssm.edu/lnchub/

Genes (100):
- AKR1C4 (aldo-keto reductase family 1 member C4)
- AP1S2 (adaptor related protein complex 1 subunit sigma 2)
- CBX8 (chromobox 8)
- CDH19 (cadherin 19)
- CHCHD6 (coiled-coil-helix-coiled-coil-helix domain containing 6)
- CIAO1 (cytosolic iron-sulfur assembly component 1)
- COX7B2 (cytochrome c oxidase subunit 7B2)
- CPN1 (carboxypeptidase N subunit 1)
- CSAG1 (chondrosarcoma associated gene 1)
- CSAG2 (CSAG family member 2)
- CSAG3 (CSAG family member 3)
- CT55 (cancer/testis antigen 55)
- CTAG1A (cancer/testis antigen 1A)
- CTAG1B (cancer/testis antigen 1B)
- CTAG2 (cancer/testis antigen 2)
- CYP27A1 (cytochrome P450 family 27 subfamily A member 1)
- DCAF8L2 (DDB1 and CUL4 associated factor 8 like 2)
- EXTL1 (exostosin like glycosyltransferase 1)
- FAM133A (family with sequence similarity 133 member A)
- FARP2 (FERM, ARH/RhoGEF and pleckstrin domain protein 2)
- FMN1 (formin 1)
- FOXD3 (forkhead box D3)
- GALK1 (galactokinase 1)
- GEMIN6 (gem nuclear organelle associated protein 6)
- GLMP (glycosylated lysosomal membrane protein)
- GPATCH4 (G-patch domain containing 4 (gene/pseudogene))
- GTSF1 (gametocyte specific factor 1)
- HMCN1 (hemicentin 1)
- IGSF8 (immunoglobulin superfamily member 8)
- KLF14 (KLF transcription factor 14)
- LOXL3 (lysyl oxidase like 3)
- LOXL4 (lysyl oxidase like 4)
- LRPAP1 (LDL receptor related protein associated protein 1)
- LZTS1 (leucine zipper tumor suppressor 1)
- MAGEA1 (MAGE family member A1)
- MAGEA10 (MAGE family member A10)
- MAGEA12 (MAGE family member A12)
- MAGEA2 (MAGE family member A2)
- MAGEA2B (MAGE family member A2B)
- MAGEA3 (MAGE family member A3)
- MAGEA6 (MAGE family member A6)
- MAGEC1 (MAGE family member C1)
- MAGEC2 (MAGE family member C2)
- MAP3K11 (mitogen-activated protein kinase kinase kinase 11)
- MIA (MIA SH3 domain containing)
- MIA-RAB4B (MIA-RAB4B readthrough (NMD candidate))
- MOK (MOK protein kinase)
- NAA11 (N-alpha-acetyltransferase 11, NatA catalytic subunit)
- NAIF1 (nuclear apoptosis inducing factor 1)
- NPB (neuropeptide B)
- OR8A1 (olfactory receptor family 8 subfamily A member 1)
- OR8G1 (olfactory receptor family 8 subfamily G member 1)
- OR8G5 (olfactory receptor family 8 subfamily G member 5)
- PAGE2 (PAGE family member 2)
- PAGE5 (PAGE family member 5)
- PFDN6 (prefoldin subunit 6)
- PIR (pirin)
- PLOD3 (procollagen-lysine,2-oxoglutarate 5-dioxygenase 3)
- POLR1B (RNA polymerase I subunit B)
- POLR3G (RNA polymerase III subunit G)
- PPP4R3C (protein phosphatase 4 regulatory subunit 3C)
- PPT2 (palmitoyl-protein thioesterase 2)
- PRAME (PRAME nuclear receptor transcriptional regulator)
- RFPL4B (ret finger protein like 4B)
- RPUSD3 (RNA pseudouridine synthase D3)
- SCAMP3 (secretory carrier membrane protein 3)
- SDCBP (syndecan binding protein)
- SERPINE2 (serpin family E member 2)
- SHC4 (SHC adaptor protein 4)
- SKIC2 (SKI2 subunit of superkiller complex)
- SLC24A5 (solute carrier family 24 member 5)
- SLC25A13 (solute carrier family 25 member 13)
- SNCA (synuclein alpha)
- SOX10 (SRY-box transcription factor 10)
- SPCS1 (signal peptidase complex subunit 1)
- SPRY4 (sprouty RTK signaling antagonist 4)
- SSX1 (SSX family member 1)
- ST3GAL6 (ST3 beta-galactoside alpha-2,3-sialyltransferase 6)
- TBC1D7 (TBC1 domain family member 7)
- TGIF2LX (TGFB induced factor homeobox 2 like X-linked)
- TIMM8A (translocase of inner mitochondrial membrane 8A)
- TOMM40L (translocase of outer mitochondrial membrane 40 like)
- TP53TG3 (TP53 target 3)
- TP53TG3B (TP53 target 3B)
- TP53TG3C (TP53 target 3C)
- TP53TG3D (TP53 target 3D)
- TP53TG3E (TP53 target 3 family member E)
- TP53TG3F (TP53 target 3 family member F)
- TPTE (transmembrane phosphatase with tensin homology)
- TRIM51 (tripartite motif-containing 51)
- TTLL4 (tubulin tyrosine ligase like 4)
- TYR (tyrosinase)
- VARS1 (valyl-tRNA synthetase 1)
- WDR46 (WD repeat domain 46)
- XAGE1A (X antigen family member 1A)
- XYLB (xylulokinase)
- ZCCHC9 (zinc finger CCHC-type containing 9)
- ZNF280A (zinc finger protein 280A)
- ZNF595 (zinc finger protein 595)
- ZNF696 (zinc finger protein 696)
